# ribose-5-phosphate isomerase activity

Organism: Pseudomonas aeruginosa PAO1
Source: Gene Ontology annotations
Aspect: molecular function
Evidence codes: IBA biological aspect of ancestor; IEA electronic annotation

Catalysis of the reaction: aldehydo-D-ribose 5-phosphate = D-ribulose 5-phosphate.

Genes annotated directly (1):
- rpiA (ribose-5-phosphate isomerase A): enables, IEA; IBA

Identifier: GO:0004751
Synonyms: 5-phosphoribose isomerase activity; D-ribose 5-phosphate isomerase activity; D-ribose-5-phosphate aldose-ketose-isomerase activity; D-ribose-5-phosphate ketol-isomerase activity; pentose phosphate isomerase (PPI); phosphopentoseisomerase activity
Parent terms: is a intramolecular oxidoreductase activity, interconverting aldoses and ketoses
